Organism: Canis lupus familiaris
Source: Gene Ontology annotations
Aspect: biological process
Evidence codes: IBA biological aspect of ancestor; IEA electronic annotation; ISS sequence or structural similarity

Genes annotated directly (2):
- SCT (secretin): involved in, IEA; ISS
- GRIN1 (glutamate ionotropic receptor NMDA type subunit 1): involved in, ISS

Genes annotated directly: involved in, IEA (25):
ATF4, RIMS4, SLC38A1, ERC1, RIMS1, VGF, ACE, GRIN2A, RIMS3, RIMS2, GRIN3B, GRIN2C, ADGRB1, GRIN2D, CALB2, ERC2, OXTR, BRSK1, NPAS4, PLK2, YWHAG, SORCS3, UBE3A, C22orf39, F2R

Genes annotated directly: involved in, IBA; IEA (4):
EIF4EBP2, JPH3, JPH4, LZTS1

Further genes annotated to more specific terms (67):
ABL1, ACP4, AKAP5, ANAPC2, APOE, ARC, CALB1, CAMK2A, CAMK2B, CAMK2D, CAMK2G, CBLN1, CDC20, CHRD, CHRNA7, CLN3, CPLX2, CRHR2, CYP46A1, EPHA4, EPHB2, FAM107A, FMR1, FXR1, FXR2,
GRID1, GRID2, GRIK2, GRIN2B, GSK3B, IQSEC2, KCNB1, LGMN, MAPKAPK2, MAPKAPK3, MAPKAPK5, MIR320, MIR324, MIR342, MIR421, MIR433, MIR545, MIR95, NCDN, NEURL1, NEUROD2, NFATC4, NOG, NSMF, RAB3A,
RAB5A, SCGN, SHANK3, SHISA6, SHISA7, SHISA8, SHISA9, SLC24A1, SLC24A2, SLC8A3, SORCS2, STX4, SYAP1, SYNGR1, SYNPO, SYP, UNC13C

GO term: regulation of synaptic plasticity
A process that modulates synaptic plasticity, the ability of synapses to change as circumstances require. They may alter function, such as increasing or decreasing their sensitivity, or they may increase or decrease in actual numbers.
Identifier: GO:0048167
Parent terms: is a modulation of chemical synaptic transmission; is a regulation of biological quality
Child terms with annotated genes: negative regulation of synaptic plasticity (2); positive regulation of synaptic plasticity (5); regulation of neuronal synaptic plasticity (32); long-term synaptic potentiation (20); long-term synaptic depression (4); regulation of long-term synaptic potentiation (16); regulation of long-term synaptic depression (6); short-term synaptic potentiation (2)
